Organism: Bos taurus
Source: Gene Ontology annotations
Aspect: molecular function
Evidence codes: IBA biological aspect of ancestor

Genes annotated directly (1):
- HGSNAT: enables, IBA

GO term: heparan-alpha-glucosaminide N-acetyltransferase activity
Catalysis of the reaction: alpha-D-glucosaminyl-[heparan sulfate](n) + acetyl-CoA = N-acetyl-alpha-D-glucosaminyl-[heparan sulfate](n) + CoA + H+.
Identifier: GO:0015019
Parent terms: is a N-acetyltransferase activity
